# 15843827-TableS10

Organism: Homo sapiens
Source: Harmonizome dataset GeneSigDB Published Gene Signatures
Set type: PubMedID
Association: gene-PubMedID associations by PubMedID of publication reporting gene signature
Measurement: association by data aggregation

Genes (12):
- DESI2 (desumoylating isopeptidase 2)
- EPAS1 (endothelial PAS domain protein 1)
- IARS2 (isoleucyl-tRNA synthetase 2, mitochondrial)
- MAP3K1 (mitogen-activated protein kinase kinase kinase 1)
- NUCKS1 (nuclear casein kinase and cyclin dependent kinase substrate 1)
- PBX1 (PBX homeobox 1)
- PLXNB1 (plexin B1)
- RFLNA (refilin A)
- SERINC1 (serine incorporator 1)
- SNX3 (sorting nexin 3)
- TUBB4B (tubulin beta 4B class IVb)
- UBE2E3 (ubiquitin conjugating enzyme E2 E3)

Study: PMID:15843827
Link: http://genesigdb.org/genesigdb/signaturedetail.jsp?signatureId=15843827-TableS10
